Organism: Homo sapiens
Source: Harmonizome dataset Phosphosite Textmining Biological Term Annotations
Set type: biological term
Association: protein-biological term associations by occurrence of biological term in abstracts of publications describing phosphosite on protein
Measurement: association by text-mining

Genes (158):
GJA1 PLEK STAT1 MAPK14 SYK PIK3CG AKT1 H2AX AKT2 SGK1 NTRK1 MUC1 RAF1 EIF2AK3 LCP2 CBX1 TP53 CD22 PDGFRB GP1BA BARD1 SGK3 WNK1 GSK3A CFL1
SMC1A MET RPS6 CDKN1B PTEN PRKCA TPM1 ASAP1 CDH5 PRKAA1 AQP2 SRC PREX1 DAPP1 VIM PRKD1 IRS1 EZR PIK3CB MTOR NYAP2 FOXO1 NPHS1 PDPK1 RET
SLC12A3 CC2D1A RB1 PDGFRA BMI1 EIF4EBP1 NFKBIA ATM RAC1 ASIC1 ITGB4 CAPN2 PIK3R1 FGFR1 FOXO6 MAPK1 INPPL1 TOM1L1 PIK3AP1 RICTOR CREB1 CCDC88A NDRG1 BAD FUS
PXN GSK3B PKN2 ERBB3 ARAP3 EIF2B5 CEACAM1 PRKCZ EXOC4 PLCG2 ATP1A1 PIK3CD JUN PPP1R14A LAT ECT2 PDCD4 PDE3B PFKFB2 CHEK1 PRKCI CERT1 MAP2K1 VCP CTNNB1
CDK1 TLR8 EPOR ALYREF RGS4 EGFR BDKRB2 NOS3 PIK3C2A CSF1R GRB10 RPS6KA1 MYL12B NF2 GRM1 FOXO3 PTK2 RELA MAP3K5 FLNC SRSF1 INSR SMAD1 NR3C1 SMAD5
HCLS1 PRKCE CCT2 ACACA FLT3 CDC25B PRKCD VASP PKN1 PLCB1 FGF2 PTK2B EIF2S1 GRK2 RPS6KB1 PLA2G4A ACTN4 MYC TSC2 NFE2L2 PPP1R12A CTBP1 CDKN1A SET TBC1D4
PLCG1 CARHSP1 STK11 ALK ILK MAPK3 CD19 DPYSL2

Set: phosphoinositide
